Organism: Homo sapiens
Source: miEAA, miRWalk GO mature

microRNAs (48):
hsa-miR-15b-5p hsa-miR-125b-5p hsa-miR-19b-3p hsa-miR-132-3p hsa-let-7f-2-3p hsa-let-7g-5p hsa-miR-92a-3p hsa-miR-18a-5p hsa-miR-335-5p hsa-miR-20a-5p hsa-miR-16-5p hsa-miR-205-5p hsa-miR-455-3p hsa-miR-103a-3p hsa-miR-3144-3p hsa-miR-1-3p hsa-miR-126-3p hsa-miR-186-5p hsa-miR-340-5p hsa-miR-193b-3p hsa-let-7f-5p hsa-miR-101-3p hsa-miR-200c-3p hsa-miR-23a-3p hsa-miR-100-5p
hsa-miR-215-5p hsa-miR-615-3p hsa-miR-26b-5p hsa-miR-374a-5p hsa-miR-192-5p hsa-miR-10b-5p hsa-miR-331-3p hsa-miR-375-3p hsa-miR-181a-5p hsa-let-7b-5p hsa-miR-124-3p hsa-miR-155-5p hsa-miR-320a-3p hsa-miR-93-5p hsa-miR-24-3p hsa-miR-98-5p hsa-miR-130b-3p hsa-miR-101-5p hsa-miR-421 hsa-miR-34a-5p hsa-miR-296-3p hsa-miR-18a-3p hsa-miR-423-5p

microRNA set: GO0043517 positive regulation of dna damage response signal transduction by p53 class mediator
